Organism: Drosophila melanogaster
Source: FlyBase phenotype annotations (phenotypic class, or the anatomical structure affected)

Genes whose perturbation gives this phenotype (32):
- rdgB (retinal degeneration B): rdgB<P36> PMID:7807414
- slpr (slipper): slpr<BS06> PMID:16888342
- smo (smoothened): smo<3> (somatic clone) PMID:17224402
- Dfd (Deformed): Dfd<1> (ectopic) PMID:24786462; Dfd<16> (somatic clone) PMID:22824425; Dfd<hs.PK> PMID:8095481
- Chi (Chip): Chi<45F> (somatic clone) PMID:20040493
- skd (skuld): skd<pap-53> (somatic clone) PMID:11090137
- lab (labial): lab<4> (somatic clone) PMID:22824425
- Wnt6 (Wnt oncogene analog 6): Wnt6<KO> PMID:24090348
- omm (ommatoreductum): omm<1>
- norpA (no receptor potential A): norpA<P39> PMID:7708738; norpA<P41> PMID:7708738; norpA<P76> PMID:7708738; 4 more
- pb (proboscipedia): pb<αTub84B.PP> PMID:9362475; pb<20> PMID:10322642; pb<27> PMID:10322642; 8 more
- opa (odd paired): opa<7> (somatic clone) PMID:17329368
- obk (obake): obk<1> PMID:11806638
- ss (spineless): ss<D115.7> PMID:10433921
- rde (reduced eye): rde<1>
- qed (qed): qed<S140V>; qed<1>
- ey (eyeless): ey<JD> PMID:12490563
- lz (lozenge): lz<114> (heat sensitive) PMID:8719770; lz<235> PMID:8719770; lz<216> PMID:8719770
- tgo (tango): tgo<1> (somatic clone) PMID:10433921; tgo<5> (somatic clone) PMID:10433921
- trx (trithorax): trx<JY21> PMID:10224264; trx<Z11> PMID:10224264; trx<3> PMID:10224264
- mxc (multi sex combs): mxc<SO> PMID:9691040; mxc<22a-6> PMID:9691040
- tsh (teashirt): tsh<75> PMID:27747411; tsh<4> PMID:27747411; tsh<9> PMID:27747411; 1 more
- Antp (Antennapedia): Antp<73b> PMID:27747411
- Trl (Trithorax-like): Trl<R85> (somatic clone) PMID:15063171
- mir-279 (mir-279 stem loop): mir-279<ex36> (somatic clone) PMID:26042831; mir-279<ex117> (somatic clone) PMID:26042831; mir-279<S096207> PMID:18309086
- dpp (decapentaplegic): dpp<s22> PMID:2120113; dpp<s11> PMID:2120113
- Scr (Sex combs reduced): Scr<13A> (cell autonomous, ectopic, somatic clone) PMID:6961417; Scr<C1> (ectopic, somatic clone) PMID:6961417; Scr<13A> (ectopic, somatic clone) PMID:19293143; 2 more
- hth (homothorax): hth<Meis1-P2> (somatic clone) PMID:10940621
- br (broad): br<1> PMID:8150208; br<6> PMID:6777125; br<7> PMID:6777125
- chico (chico): chico<1> (male, somatic clone) PMID:16086608
- aos (argos): aos<p1e20> PMID:8026629
- Debcl (Death executioner Bcl-2): Debcl<KO-unspecified> PMID:19088092

Further genes annotated to more specific terms (5):
vvl, Osi23, ato, acj6, l(1)2Ae

Phenotype: maxillary palp
The paired sensory appendage of the adult maxillary segment, located laterally on the proboscis. It is covered with stout hairs, and on the dorsal side with basiconic sensilla similar to those of antennal segment 3. There are four long slender bristles locate distally and about 16 small bristles in a longitudinal band on the posterior surface.
Identifier: FBbt:00004546
Synonyms: maxillary palpus; palpus
Parent terms: is a appendage; part of adult maxillary segment; part of rostrum
Child terms with annotated genes: maxillary palp sense organ (9)
